regulation of small GTPase mediated signal transduction
Rattus norvegicus, Gene Ontology annotations

Any process that modulates the frequency, rate or extent of small GTPase mediated signal transduction.

Identifier: GO:0051056
Synonyms: regulation of small GTPase-mediated signal transduction
Parent terms: is a regulation of intracellular signal transduction
Regulates: regulates small GTPase-mediated signal transduction
Child terms with annotated genes: regulation of ARF protein signal transduction (24); regulation of Rab protein signal transduction (6); regulation of Ral protein signal transduction (2); regulation of Rap protein signal transduction (5); regulation of Rac protein signal transduction (43); regulation of Rho protein signal transduction (107); regulation of Ras protein signal transduction (58); positive regulation of small GTPase mediated signal transduction (85); negative regulation of small GTPase mediated signal transduction (75)
Aspect: biological process
Evidence codes: IBA biological aspect of ancestor; IDA direct assay; IEA electronic annotation; ISO sequence orthology

Genes annotated directly (7):
- Arhgap19 (Rho GTPase activating protein 19): involved in, IBA
- Arhgap40 (Rho GTPase activating protein 40): involved in, IBA
- Iqsec3 (IQ motif and Sec7 domain ArfGEF 3): involved in, IDA PMID:21198641; IEA
- Arhgap28 (Rho GTPase activating protein 28): involved in, IBA
- Arhgap18 (Rho GTPase activating protein 18): involved in, IBA; IEA; ISO
- Cdc42bpa (CDC42 binding protein kinase alpha): involved in, IDA PMID:9418861
- Amot (angiomotin): acts upstream of or within, ISO

Genes annotated directly: involved in, IEA (24):
Abca4, Arhgap20, Arhgap22, Arhgap24, Arhgap25, Arhgap29, Arhgap45, Arhgef10, Arhgef10l, Chn3, Garnl3, Gmip, Iqsec1, Iqsec2, Ralgapa1, Ralgapa2, Ralgapb, Rap1gap, Rap1gap2, Sipa1, Sipa1l1, Sipa1l2, Sipa1l3, Tsc2

Further genes annotated to more specific terms (242):
1700006A11Rikl, AABR07009260.1, AABR07031491.2, Abca1, Abl1, Abl2, Abr, Abra, Adcyap1r1, Adgrg1, Adra1a, Adra1b, Agrn, Akap13, Apoa1, Apoc3, Apoe, Arap3, Arf6, Arfgap1, Arfgef1, Arfgef2, Arfgef3, Arhgap12, Arhgap17,
Arhgap30, Arhgap35, Arhgap4, Arhgap42, Arhgap44, Arhgdia, Arhgdib, Arhgef15, Arhgef16, Arhgef2, Arhgef28, Arhgef5, Arpp19, Arrb1, Auts2, Bcl6, Bcr, Bnip2, Cadm4, Camk2d, Cbl, Ccdc125, Ccl19, Ccr7, Cd2ap,
Cdc42se1, Cdc42se2, Cdh2, Cdon, Cgnl1, Chordc1, Col3a1, Crk, Crkl, Csf1, Csnk1a1, Csnk1e, Cul3, Cxcl13, Cyrib, Cyth1, Cyth2, Cyth3, Cyth4, Dab2ip, Dag1, Dennd1a, Dennd3, Dennd4a, Dennd4b,
Dgki, Dgkz, Dlc1, Dnm2, Dock11, Dock8, Dok7, Dynlt1, Ephb2, Epo, Eps8, Eps8l1, Eps8l2, Erbb2, F11r, F2r, F2rl1, Fbp1, Fbxo8, Fermt2, Fgf10, Flcn, Flot1, Fnta, Foxm1,
Frmd7, Fxr1, Gabarap, Gbf1, Git1, Git2, Gpr4, Gpr55, Grin2a, Grin2b, Heg1, Hras, Icmt, Igf1, Itga3, Itgav, Itgb1, Kank1, Kank2, Kbtbd6, Kbtbd7, Kctd10, Kctd13, Kif14, Kitlg,
Kras, Lama1, LOC102550446, LOC120093152, LOC120100814, LOC120100815, LOC134478921, LOC134485905, LOC134485907, Lpar1, Lpar2, Lrp4, Lztr1, Madd, Map2k1, Map4k4, Mapkap1, Mapre2, Mcf2l, Mfn2, Mir21, Mir223, Mir29b-3, Mir29b1, Mir29b2,
Mmd2, Musk, Myo9b, Myoc, Nf1, Ngf, Ngfr, Notch1, Notch2, Nrg1, Nrp1, Ntrk1, Nup62, Ogt, Ophn1, Pdgfrb, Picalm, Pik3cb, Pik3cg, Pkp4, Plxnb1, Ppp2cb, Prag1, Psd, Psd2,
Psd3, Psd4, Rabgef1, Rabl3, Ralbp1, Ralbp1l1, Ralgps1, Rasa2, Rasa3, Rasa4, Rasal1, Rasal2, Rasal3, Rasgef1a, Rasgrf1, Rasgrp1, Rasip1, Rdx, Reln, Rgl2, Ripor1, Ripor2, Rit2, Robo1, Rtn4,
Rtn4r, Scai, Sema4d, Sgsm3, Sh2b2, Sh3bp1, Shoc2, Slit2, Sos1, Sos2, Spry1, Spry2, Spry3, Spry4, Src, Ssx2ip, Stambp, Stard13, Stmn3, Syde1, Syde2, Syngap1, Synpo2, Synpo2l, Tagap,
Tax1bp3, Tek, Tgap1, Tgap1l5, Tgap1l6, Tgap1l9, Tgfb2, Tgm2, Timp2, Tnfaip1, Tnk1, Tns3, Trim67, Whr1, Wnk1, Wnt4, Wnt5a
